# muscular dystrophy-dystroglycanopathy type B1

Organism: Homo sapiens
Source: Alliance of Genome Resources disease annotations
Evidence codes: IAGP association of genotype and phenotype; IEA electronic annotation

A congenital muscular dystrophy characterized by muscle weakness, cognitive impairment and brain abnormalities and has material basis in mutation to the POMT1 gene that encodes O-mannosyltransferase.

Associated genes (8):
- B4GAT1 (beta-1,4-glucuronyltransferase 1): implicated via orthology, IEA based on B4gat1 (Mmu)
- POMT1 (protein O-mannosyltransferase 1): implicated via orthology, IEA based on Pomt1 (Mmu) | implicated, IAGP
- LARGE1 (LARGE xylosyl- and glucuronyltransferase 1): implicated via orthology, IEA based on Large1 (Mmu)
- FKRP (fukutin related protein): implicated via orthology, IEA based on Fkrp (Mmu), fkrp (Dre)
- INPP5K (inositol polyphosphate-5-phosphatase K): implicated via orthology, IEA based on inpp5ka (Dre)
- FKTN (fukutin): implicated via orthology, IEA based on Fktn (Mmu)
- DAG1 (dystroglycan 1): implicated via orthology, IEA based on dag1 (Dre)
- POMGNT1 (protein O-linked mannose N-acetylglucosaminyltransferase 1 (beta 1,2-)): implicated via orthology, IEA based on Pomgnt1 (Mmu)

Identifier: DOID:0050588
Synonyms: CMD due to dystroglycanopathy; congenital muscular dystrophy-dystroglycanopathy with impaired intellectual development, type B1; congenital muscular dystrophy, POMT1-related; MDDGB1; MUSCULAR DYSTROPHY-DYSTROGLYCANOPATHY (CONGENITAL WITH IMPAIRED INTELLECTUAL DEVELOPMENT), TYPE B, 1; muscular dystrophy-dystroglycanopathy (congenital with impaired intellectual impairment), type B, 1
Parent terms: is a autosomal recessive disease; is a muscular dystrophy-dystroglycanopathy type B; is a intellectual disability
